BL8483 (AAK1)
Homo sapiens, Harmonizome dataset NURSA Protein Complexes

Set type: protein complex
Association: protein-protein complex associations by identification of protein in complex recovered using IP-MS
Measurement: protein complex by immuno-precipitation followed by mass spectrometry

Genes (58):
- AAK1 (AP2 associated kinase 1)
- ACTG2 (actin gamma 2, smooth muscle)
- ANAPC7 (anaphase promoting complex subunit 7)
- B2M (beta-2-microglobulin)
- BPIFA1 (BPI fold containing family A member 1)
- CALM1 (calmodulin 1)
- CCAR1 (cell division cycle and apoptosis regulator 1)
- CCDC25 (coiled-coil domain containing 25)
- CDC27 (cell division cycle 27)
- DCD (dermcidin)
- DDB1 (damage specific DNA binding protein 1)
- DSG1 (desmoglein 1)
- EEF1A1 (eukaryotic translation elongation factor 1 alpha 1)
- EEF1A2 (eukaryotic translation elongation factor 1 alpha 2)
- EEF1E1 (eukaryotic translation elongation factor 1 epsilon 1)
- EIF4A1 (eukaryotic translation initiation factor 4A1)
- FHIP2A (FHF complex subunit HOOK interacting protein 2A)
- FHL3 (four and a half LIM domains 3)
- HNRNPU (heterogeneous nuclear ribonucleoprotein U)
- HOOK2 (hook microtubule tethering protein 2)
- HOOK3 (hook microtubule tethering protein 3)
- HSP90AA1 (heat shock protein 90 alpha family class A member 1)
- HSP90AB1 (heat shock protein 90 alpha family class B member 1)
- HSPA1A (heat shock protein family A (Hsp70) member 1A)
- HSPA1B (heat shock protein family A (Hsp70) member 1B)
- HSPA1L (heat shock protein family A (Hsp70) member 1 like)
- HSPA2 (heat shock protein family A (Hsp70) member 2)
- HSPA5 (heat shock protein family A (Hsp70) member 5)
- HSPA6 (heat shock protein family A (Hsp70) member 6)
- HSPA8 (heat shock protein family A (Hsp70) member 8)
- HSPB1 (heat shock protein family B (small) member 1)
- IBA57 (iron-sulfur cluster assembly factor IBA57)
- LYZ (lysozyme)
- MAGED2 (MAGE family member D2)
- MFN2 (mitofusin 2)
- NDRG1 (N-myc downstream regulated 1)
- NFX1 (nuclear transcription factor, X-box binding 1)
- PCBP1 (poly(rC) binding protein 1)
- PCBP2 (poly(rC) binding protein 2)
- PIK3CA (phosphatidylinositol-4,5-bisphosphate 3-kinase catalytic subunit alpha)
- PRB3 (proline rich protein BstNI subfamily 3)
- PRR4 (proline rich 4)
- RAB33B (RAB33B, member RAS oncogene family)
- RAD51 (RAD51 recombinase)
- RUVBL2 (RuvB like AAA ATPase 2)
- TBC1D4 (TBC1 domain family member 4)
- TFG (trafficking from ER to golgi regulator)
- TIA1 (TIA1 cytotoxic granule associated RNA binding protein)
- TOP2A (DNA topoisomerase II alpha)
- TUBA1C (tubulin alpha 1c)
- TUBA3E (tubulin alpha 3e)
- TUBB (tubulin beta class I)
- TUBB2A (tubulin beta 2A class IIa)
- TUBB3 (tubulin beta 3 class III)
- TUBB4B (tubulin beta 4B class IVb)
- TUBB6 (tubulin beta 6 class V)
- VARS1 (valyl-tRNA synthetase 1)
- WAPL (WAPL cohesin release factor)
